TXNRD2
Homo sapiens, Harmonizome dataset Pathway Commons Protein-Protein Interactions

thioredoxin reductase 2. This gene encodes a member of the class I pyridine nucleotide-disulfide oxidoreductase family. The encoded protein is a selenocysteine-containing flavoenzyme that maintains thioredoxins in a reduced state, thereby playing a key role in regulating the cellular redox environment. Mammals have three related thioredoxin reductases. This gene encodes a mitochondrial form important for scavenging of reactive oxygen species in mitochondria. Alternatively spliced transcript variants encoding different isoforms have been described. [provided by RefSeq, Sep 2013] (NCBI Entrez Gene Database, 10587)

Link: http://www.ncbi.nlm.nih.gov/gene/10587
Set type: interacting protein
Association: protein-protein associations from low-throughput or high-throughput protein-protein interaction data
Measurement: association by data aggregation

Genes (9):
- BCAS2 (BCAS2 pre-mRNA processing factor)
- NCOA2 (nuclear receptor coactivator 2)
- UBC (ubiquitin C)
- TXN2 (thioredoxin 2)
- NCOR1 (nuclear receptor corepressor 1)
- NCOA6 (nuclear receptor coactivator 6)
- GTF2H1 (general transcription factor IIH subunit 1)
- TADA3 (transcriptional adaptor 3)
- PSMC3 (proteasome 26S subunit, ATPase 3)
